# group II metabotropic glutamate receptor activity

Organism: Xenopus tropicalis
Source: Gene Ontology annotations
Aspect: molecular function
Evidence codes: IBA biological aspect of ancestor

A G protein-coupled receptor that is activated by trans-1-aminocyclopentane-1,3-dicarboxylic acid (t-ACPD) and inhibits adenylate cyclase activity.

Genes annotated directly (1):
- grm3 (glutamate receptor, metabotropic 3): enables, IBA

Identifier: GO:0001641
Parent terms: is a adenylate cyclase inhibiting G protein-coupled glutamate receptor activity
